Gene list: itga4
Organism: Homo sapiens
Source: Harmonizome dataset GeneRIF Biological Term Annotations
Set type: biological term
Association: gene-biological term associations from literature-supported statements describing functions of genes
Measurement: association by literature curation
integrin, alpha 4 (antigen CD49D, alpha 4 subunit of VLA-4 receptor). The product of this gene belongs to the integrin alpha chain family of proteins. Integrins are heterodimeric integral membrane proteins composed of an alpha chain and a beta chain. This gene encodes an alpha 4 chain. Unlike other integrin alpha chains, alpha 4 neither contains an I-domain, nor undergoes disulfide-linked cleavage. Alpha 4 chain associates with either beta 1 chain or beta 7 chain. [provided by RefSeq, Jul 2008] (NCBI Entrez Gene Database, 3676)

Genes (3):
- FN1 (fibronectin 1)
- GBP1 (guanylate binding protein 1)
- ITGA4 (integrin subunit alpha 4)
